CSNK2A1 (Homo sapiens): relations recorded in curated interaction databases (part 1 of 2)

CSNK2A1 interacts with ABCA1 (HPRD) [PMID 15218032]; ABCC1 (BioGRID) [PMID 22695718]; ABCE1 (BioGRID) [PMID 35271311]; ABR (BioGRID) [PMID 36736316]; ABT1 (BioGRID) [PMID 33961781]; ACACA (HPRD) [PMID 2900140]; ACAT2 (HPRD) [PMID 16331323]; ACE (BioGRID) [PMID 16186248]; ACIN1 (IntAct/BioGRID) [PMID 22113938]; ADAMTS6 (BIND) [PMID 15893730]; ADARB1 (IntAct) [PMID 32814053]; ADNP (BioGRID) [PMID 36736316]; AHCY (IntAct) [PMID 28877994]; AIP (IntAct/BioGRID/HPRD) [PMID 12361709, 22113938, 35271311]; AIRIM (BioGRID) [PMID 22548824]; AKAP17A (IntAct/BioGRID) [PMID 28514442, 33961781]; AKAP8 (IntAct/BioGRID) [PMID 22113938]; AKT1 (BIND/BioGRID) [PMID 15818404]; ALKBH5 (IntAct/BioGRID) [PMID 22113938]; AMOTL1 (BioGRID) [PMID 35271311]; ANKRD11 (IntAct/BioGRID) [PMID 32707033]; ANKRD36 (BioGRID) [PMID 36736316]; ANKRD36B (BioGRID) [PMID 36736316]; ANKRD36C (BioGRID) [PMID 36736316]; ANKS3 (BioGRID) [PMID 33961781].
CSNK2A1 interacts with ANP32A (IntAct) [PMID 15287743]; ANP32B (IntAct/BioGRID) [PMID 22113938, 35271311]; APC (BIND/IntAct/BioGRID) [PMID 11972058, 15893730, 25241761]; APEX1 (HPRD) [PMID 10023679]; APOE (BioGRID) [PMID 15882073]; APP (IntAct/BioGRID) [PMID 21832049, 32814053]; AQP4 (HPRD) [PMID 11742978]; AR (BioGRID) [PMID 32814769, 33640491]; ARHGAP18 (BioGRID) [PMID 35271311]; ARHGAP36 (IntAct/BioGRID) [PMID 32203420]; ARID4B (BioGRID) [PMID 35271311]; ARK2N (IntAct/BioGRID) [PMID 32707033, 33961781, 35271311, 36736316]; ARL6IP4 (IntAct/BioGRID) [PMID 22113938]; ARMCX3 (IntAct/BioGRID) [PMID 22113938]; ARNT (HPRD) [PMID 16129408]; ARR3 (HPRD) [PMID 11877451]; ARRB1 (IntAct/BioGRID) [PMID 17353931]; ARRB2 (IntAct/BioGRID/HPRD) [PMID 11877451, 17620599]; ASH2L (BioGRID) [PMID 23508102]; ASXL1 (BioGRID) [PMID 32683582]; ASXL2 (BioGRID) [PMID 33961781, 36180891]; ASXL3 (BioGRID) [PMID 36180891]; ATAD2 (BioGRID) [PMID 35271311]; ATF1 (BioGRID/HPRD) [PMID 9685505]; ATF2 (BIND/BioGRID/HPRD) [PMID 9685505, 15546613].
CSNK2A1 interacts with ATG16L1 (BioGRID) [PMID 26083323, 30196744]; ATN1 (IntAct/DIP/BioGRID) [PMID 25519132, 32296183, 32814053]; ATP2B1 (IntAct/BioGRID) [PMID 22113938]; ATP5F1A (IntAct/BioGRID) [PMID 22113938]; ATRX (IntAct/BioGRID) [PMID 32707033, 33961781, 35271311]; ATXN2 (BioGRID) [PMID 35271311]; AURKA (BioGRID) [PMID 23443559, 32989298]; AURKAIP1 (IntAct/BioGRID) [PMID 28514442]; AUTS2 (IntAct/DIP/BioGRID) [PMID 25519132, 27705803, 32707033, 33961781, 36736316]; BAP1 (BioGRID) [PMID 35446349]; BAZ1A (BioGRID) [PMID 35271311]; BCAS2 (BioGRID) [PMID 33961781]; BCLAF1 (IntAct/BioGRID) [PMID 22113938, 32707033, 33961781, 36736316]; BCOR (BioGRID) [PMID 24981860]; BCR (IntAct/BioGRID) [PMID 32203420, 32707033, 33961781]; BDP1 (BIND/HPRD) [PMID 15469824]; BEND7 (IntAct/BioGRID) [PMID 32296183]; BHLHE23 (BioGRID) [PMID 33961781]; BHLHE40 (IntAct) [PMID 23555304]; BHLHE41 (BioGRID) [PMID 23555304]; BID (HPRD) [PMID 11583622]; BIK (BioGRID) [PMID 34741311]; BIRC3 (BioGRID) [PMID 30948266]; BIRC6 (IntAct/BioGRID) [PMID 22113938]; BMAL1 (BioGRID) [PMID 26562092].
CSNK2A1 interacts with BMI1 (IntAct/BioGRID) [PMID 21282530, 24981860, 28270146, 34316702]; BMS1 (IntAct/BioGRID) [PMID 22113938]; BNIP1 (BIND) [PMID 15893730]; BOP1 (BioGRID) [PMID 35271311]; BRCA1 (BioGRID/HPRD) [PMID 10403822]; BRD2 (IntAct/BioGRID) [PMID 26496610, 31753913, 32707033, 35271311]; BRD3 (BioGRID) [PMID 31753913]; BRD4 (BioGRID) [PMID 31239290, 32416067]; BRD8 (BIND) [PMID 15893730]; BRD9 (BioGRID) [PMID 31753913]; BRF1 (BioGRID/HPRD) [PMID 11997511]; BRMS1 (BioGRID) [PMID 26980766]; BRMS1L (BioGRID) [PMID 35271311]; BRWD3 (BioGRID) [PMID 26344197]; BTF3L4 (BioGRID) [PMID 35271311]; BYSL (BioGRID) [PMID 35271311]; C1QTNF2 (BIND) [PMID 15893730]; C1R (HPRD) [PMID 8635594]; C1orf35 (IntAct/BioGRID) [PMID 32296183, 32707033]; CACTIN (BioGRID) [PMID 33961781]; CALD1 (BioGRID) [PMID 22863883]; CALM1 (BioGRID/HPRD) [PMID 3472906, 11827172, 12901717]; CALM2 (BioGRID/HPRD) [PMID 3472906, 11827172, 12901717]; CALM3 (BioGRID/HPRD) [PMID 3472906, 11827172, 12901717]; CALU (IntAct/BioGRID) [PMID 22113938].
CSNK2A1 interacts with CAMK2A (BIND) [PMID 15893730]; CANX (IntAct/BioGRID) [PMID 22113938]; CAPZB (BioGRID) [PMID 35271311]; CARD9 (BioGRID) [PMID 17936701]; CASP2 (HPRD) [PMID 16193064]; CASQ2 (HPRD) [PMID 1985907]; CAV1 (HPRD) [PMID 8058322]; CAV2 (BioGRID) [PMID 12743374]; CAVIN1 (IntAct/BioGRID) [PMID 32707033]; CBX1 (BioGRID) [PMID 34214177]; CBX2 (IntAct/BioGRID) [PMID 21282530]; CBX4 (IntAct/BioGRID) [PMID 21282530, 35271311]; CBX7 (IntAct/BioGRID) [PMID 21282530]; CBX8 (IntAct/BioGRID) [PMID 21282530]; CCDC106 (IntAct/BioGRID) [PMID 32707033]; CCDC116 (IntAct/BioGRID) [PMID 32296183]; CCDC6 (IntAct/BioGRID) [PMID 22113938]; CCDC8 (BioGRID) [PMID 31343991]; CCDC82 (BioGRID) [PMID 35271311]; CCNB1 (BIND) [PMID 15893730]; CCNL1 (IntAct/BioGRID) [PMID 18216018, 32707033, 33961781]; CCNL2 (IntAct/BioGRID) [PMID 18216018, 32707033, 33961781]; CCNO (BIND) [PMID 15893730]; CCT2 (BioGRID) [PMID 35271311]; CCT3 (BioGRID) [PMID 35271311].
CSNK2A1 interacts with CCT5 (IntAct/BioGRID) [PMID 27705803, 35271311]; CCT6A (BioGRID) [PMID 35271311]; CCT8 (BioGRID) [PMID 35271311]; CD274 (BioGRID) [PMID 35385574]; CD2AP (BioGRID) [PMID 35271311]; CD2BP2 (IntAct/BioGRID) [PMID 22113938]; CD5 (BioGRID/HPRD) [PMID 9834084, 11123317]; CD6 (BioGRID) [PMID 33961781]; CDC14B (IntAct/BioGRID) [PMID 27880917]; CDC25B (BioGRID/HPRD) [PMID 12527891]; CDC25C (BioGRID) [PMID 15064744]; CDC34 (IntAct) [PMID 11546811]; CDC37 (BioGRID/HPRD) [PMID 12930845, 16335536, 35271311]; CDC5L (IntAct/BioGRID) [PMID 32707033]; CDH1 (HPRD) [PMID 10671552]; CDK1 (BioGRID/HPRD) [PMID 1400350, 7592773, 16371510]; CDK11A (IntAct/BioGRID) [PMID 22113938, 23602568, 25852190, 32707033, 35271311]; CDK11B (IntAct/BioGRID) [PMID 32707033, 33961781]; CDK12 (IntAct/BioGRID) [PMID 32707033, 35271311]; CDK16 (IntAct/BioGRID) [PMID 28514442]; CDK2 (BioGRID) [PMID 35271311]; CDK7 (BIND) [PMID 15893730]; CDK9 (BioGRID) [PMID 16741955, 35271311]; CDKN1A (HPRD) [PMID 11255227]; CEP170 (IntAct/BioGRID) [PMID 27173435, 32707033, 35271311, 36736316].
CSNK2A1 interacts with CEP57 (BioGRID) [PMID 23443559]; CEP76 (BioGRID) [PMID 23443559]; CFAP97 (IntAct/BioGRID) [PMID 26496610, 36736316]; CFDP1 (HPRD) [PMID 10350657]; CFTR (IntAct) [PMID 36012204]; CHD3 (BioGRID) [PMID 17827154]; CHD4 (IntAct/BioGRID) [PMID 22113938, 32707033, 35271311, 36736316]; CHEK1 (BioGRID) [PMID 12902976, 15225637]; CHEK2 (IntAct/BioGRID) [PMID 23178491]; CHUK (BioGRID) [PMID 9914500]; CIC (BioGRID) [PMID 29844126]; CIRBP (IntAct/BioGRID) [PMID 22113938]; CIT (BioGRID) [PMID 31586073]; CLASP2 (IntAct/BioGRID) [PMID 22113938]; CLK2 (IntAct/BioGRID) [PMID 32707033]; CLNS1A (IntAct/BioGRID) [PMID 22113938]; CLTB (HPRD) [PMID 3128543]; COPS2 (BioGRID) [PMID 12628923, 16045761]; COPS3 (BioGRID) [PMID 12628923]; COPS4 (BioGRID) [PMID 24725084]; COPS5 (BioGRID) [PMID 24725084]; COPS7A (BioGRID) [PMID 12628923]; CPNE3 (BioGRID) [PMID 35271311]; CPSF6 (IntAct/BioGRID) [PMID 22113938]; CPSF7 (IntAct/BioGRID) [PMID 22113938].
CSNK2A1 interacts with CREB1 (BioGRID) [PMID 17209043]; CREB3L3 (BioGRID) [PMID 26108621]; CREBBP (BIND/BioGRID/HPRD) [PMID 9685505, 15616580, 16051665, 35271311]; CREM (HPRD) [PMID 8404858]; CRY1 (BioGRID) [PMID 26562092]; CRY2 (BioGRID) [PMID 26562092]; CSF2 (BIND) [PMID 15893730]; CSN1S1 (BioGRID) [PMID 7790358, 11827172]; CSN2 (BioGRID) [PMID 7790358, 12901717]; CSNK1G2 (IntAct/BioGRID) [PMID 32707033]; CSNK2A2 (IntAct/DIP/BioGRID/HPRD) [PMID 9407077, 15218032, 19011756, 23455922, 24981860, 25519132 and 11 more]; CSNK2B (BIND/IntAct/DIP/BioGRID/HPRD) [PMID 7768894, 9188720, 9571630, 10094392, 10512750, 10561590 and 42 more]; CT45A1 (IntAct/BioGRID) [PMID 32296183, 36736316]; CT45A3 (BioGRID) [PMID 36736316]; CT45A5 (BioGRID) [PMID 33961781]; CTBP1 (BioGRID) [PMID 35271311]; CTBP2 (BioGRID) [PMID 35271311]; CTDP1 (BioGRID/HPRD) [PMID 12591939]; CTNNA1 (BioGRID) [PMID 19941816]; CTNNB1 (HPRD) [PMID 12432063]; CTR9 (BioGRID) [PMID 22939629, 36736316]; CTTN (IntAct) [PMID 28877994]; CUL3 (BioGRID) [PMID 35563538]; CUL7 (BioGRID) [PMID 24711643]; CUL9 (BioGRID) [PMID 31343991].
CSNK2A1 interacts with CUX2 (HPRD) [PMID 9446557]; CXCL10 (BioGRID) [PMID 12591939]; DAXX (IntAct/BioGRID) [PMID 21474068, 32707033, 33961781, 35271311, 35871297]; DCAF7 (IntAct/DIP/BioGRID) [PMID 20543829, 25519132, 25852190, 27705803, 28514442, 32707033 and 3 more]; DCP1B (BioGRID) [PMID 35271311]; DDB1 (BioGRID) [PMID 35271311]; DDIT3 (BioGRID/HPRD) [PMID 12876286]; DDX17 (IntAct/BioGRID) [PMID 22113938]; DDX21 (IntAct/BioGRID) [PMID 22113938]; DDX24 (IntAct/BioGRID) [PMID 22113938, 32707033, 35271311]; DDX3X (IntAct/BioGRID) [PMID 22113938]; DDX41 (IntAct/BioGRID) [PMID 28514442, 32707033, 33961781, 36736316]; DDX54 (IntAct/BioGRID) [PMID 22113938, 27705803, 32707033]; DEK (IntAct/BioGRID) [PMID 22113938, 32707033, 35271311, 36736316]; DELEC1 (BioGRID) [PMID 23555304]; DENND4A (BioGRID) [PMID 35271311]; DGKZ (BioGRID) [PMID 33961781]; DHX15 (BioGRID) [PMID 30855574]; DHX16 (IntAct/BioGRID) [PMID 22113938]; DHX38 (IntAct/BioGRID) [PMID 22113938]; DKC1 (IntAct/BioGRID) [PMID 22113938]; DMAP1 (BioGRID) [PMID 35831314]; DNAJB2 (BioGRID) [PMID 28031292]; DPF3 (BioGRID) [PMID 26582913]; DPY30 (IntAct/BioGRID) [PMID 27705803].
CSNK2A1 interacts with DTD1 (BioGRID) [PMID 20065034]; DUSP1 (BIND) [PMID 15893730]; DVL1 (IntAct/BioGRID/HPRD) [PMID 10806215, 25241761]; DVL2 (BioGRID) [PMID 10806215, 31340145, 36398662]; DVL3 (IntAct/BioGRID/HPRD) [PMID 10806215, 28514442, 32296183, 33961781]; E2F1 (BIND) [PMID 10766737, 11799067]; E2F2 (BIND) [PMID 10766737]; E2F3 (BIND) [PMID 10766737]; E2F4 (BIND/BioGRID) [PMID 10766737, 11799067, 15525513, 15782160, 35253629]; E4F1 (IntAct/BioGRID) [PMID 28514442, 33961781]; EBAG9 (BioGRID) [PMID 35271311]; ECD (IntAct/BioGRID) [PMID 26711270]; EEF1B2 (IntAct/BioGRID/HPRD) [PMID 14729942, 22113938]; EEF1D (IntAct/BioGRID/HPRD) [PMID 10094407, 22113938]; EEF2 (BioGRID) [PMID 30855574]; EFCAB14 (IntAct/BioGRID) [PMID 25852190, 32707033, 35271311, 36736316]; EFTUD2 (BioGRID) [PMID 28515276]; EGFR (BioGRID) [PMID 24797263]; EGLN3 (BioGRID) [PMID 26972000]; EGR1 (BIND/HPRD) [PMID 8662759, 15893730]; EHMT1 (BioGRID) [PMID 35271311]; EHMT2 (BioGRID) [PMID 28698370]; EIF2B3 (BioGRID) [PMID 35831314]; EIF2B5 (BioGRID/HPRD) [PMID 11500362, 35831314]; EIF2D (BioGRID) [PMID 35271311].
CSNK2A1 interacts with EIF2S1 (IntAct/BioGRID) [PMID 22113938]; EIF2S2 (BIND/IntAct/BioGRID/HPRD) [PMID 8024572, 12901717, 22113938, 35271311]; EIF3A (BioGRID) [PMID 35271311]; EIF3B (BioGRID) [PMID 35271311, 36736316]; EIF3C (IntAct/BioGRID) [PMID 25852190, 35271311, 36736316]; EIF3CL (BioGRID) [PMID 36736316]; EIF3D (IntAct/BioGRID) [PMID 32707033, 35271311, 36736316]; EIF3E (BioGRID) [PMID 36736316]; EIF3F (IntAct/BioGRID) [PMID 19615732, 32707033, 36736316]; EIF3G (BioGRID) [PMID 36736316]; EIF3H (IntAct/BioGRID) [PMID 19615732, 26344197, 32707033, 35271311, 36736316]; EIF3I (BioGRID) [PMID 36736316]; EIF3J (IntAct/BioGRID) [PMID 22113938, 25852190, 32707033, 33961781, 35271311, 36736316]; EIF3K (BioGRID) [PMID 35271311, 36736316]; EIF3L (BioGRID) [PMID 35271311, 36736316]; EIF3M (BioGRID) [PMID 35271311, 36736316]; EIF4B (IntAct/BioGRID) [PMID 22113938]; EIF4EBP1 (HPRD) [PMID 9806882]; EIF4G2 (BioGRID) [PMID 30855574]; EIF5 (HPRD) [PMID 11861906]; EIF5B (IntAct/BioGRID) [PMID 22113938]; EIF6 (BioGRID) [PMID 36736316]; ELAVL1 (BioGRID) [PMID 19322201]; ELAVL4 (BioGRID) [PMID 33961781]; ELP3 (BIND) [PMID 15616580].
CSNK2A1 interacts with EN1 (BioGRID) [PMID 33961781]; EP300 (DIP/BioGRID) [PMID 25519132, 35271311]; EPB41L2 (BioGRID) [PMID 22863883]; EPB41L3 (IntAct/BioGRID) [PMID 24366813, 32707033]; ERBB2 (BIND) [PMID 15380516]; ERCC5 (BioGRID) [PMID 33961781]; ERCC8 (BIND) [PMID 15893730]; ERH (BioGRID/HPRD) [PMID 9074495, 36736316]; ESF1 (BioGRID) [PMID 35271311, 36736316]; ESR1 (IntAct/BioGRID) [PMID 31527615]; ESR2 (BioGRID) [PMID 29509190]; ETV6 (BioGRID) [PMID 32296183]; EXOSC9 (IntAct/BioGRID) [PMID 22113938]; F11R (HPRD) [PMID 7646439]; F2RL3 (BioGRID) [PMID 36736316]; F5 (HPRD) [PMID 9525959]; FAF1 (HPRD) [PMID 11378439]; FAM133A (IntAct/BioGRID) [PMID 32296183, 33961781]; FBRS (IntAct/DIP/BioGRID) [PMID 24981860, 25519132, 25852190, 27705803, 32707033, 33961781 and 2 more]; FBRSL1 (IntAct/BioGRID) [PMID 27705803, 32707033, 33961781]; FBXO28 (BioGRID) [PMID 27754753]; FCHO1 (IntAct/BioGRID) [PMID 32296183]; FGF1 (BIND/BioGRID/HPRD) [PMID 12145206, 15893730]; FGF2 (BioGRID/HPRD) [PMID 12145206]; FGFR4 (BIND) [PMID 15893730].
CSNK2A1 interacts with FHOD3 (IntAct) [PMID 21149568]; FIBP (HPRD) [PMID 12145206]; FIP1L1 (IntAct/BioGRID) [PMID 22113938]; FKBP3 (HPRD) [PMID 7689229]; FKBP4 (HPRD) [PMID 9405642]; FLG (HPRD) [PMID 8270625]; FN1 (IntAct/BioGRID) [PMID 19738201]; FNBP4 (IntAct/BioGRID) [PMID 22113938]; FOS (BioGRID/HPRD) [PMID 9685505]; FOXD1 (BIND) [PMID 15893730]; FOXP1 (BioGRID) [PMID 32296183]; FST (BIND) [PMID 15893730]; FTSJ3 (IntAct/BioGRID) [PMID 22113938]; FUS (IntAct) [PMID 27460707]; FXR1 (IntAct/BioGRID) [PMID 22113938]; FXR2 (IntAct/BioGRID) [PMID 28514442, 33961781]; GABRR1 (BioGRID/HPRD) [PMID 12175859]; GABRR2 (HPRD) [PMID 12175859]; GALNT10 (BIND) [PMID 15893730]; GANAB (BioGRID) [PMID 24486797]; GAP43 (HPRD) [PMID 1828073]; GATA4 (BioGRID) [PMID 35182466]; GATAD2A (IntAct/BioGRID) [PMID 32707033, 35271311, 36736316]; GATAD2B (IntAct/BioGRID) [PMID 32707033, 35271311, 36736316]; GBF1 (BioGRID) [PMID 29898406].
CSNK2A1 interacts with GCFC2 (IntAct/BioGRID) [PMID 26186194, 28514442, 33961781]; GCH1 (BioGRID) [PMID 19294699]; GGA1 (BioGRID) [PMID 12060753]; GLRX (BIND) [PMID 15893730]; GMFB (HPRD) [PMID 9030586]; GMNN (BioGRID) [PMID 17261582]; GNL1 (BioGRID) [PMID 35271311]; GPATCH2 (IntAct/BioGRID) [PMID 32296183, 32707033, 33961781, 35271311, 36736316]; GPATCH2L (IntAct/BioGRID) [PMID 28514442, 32296183, 32707033, 33961781, 35271311, 36736316]; GPI (HPRD) [PMID 11004567]; GPN1 (IntAct/BioGRID) [PMID 22113938]; GRAMD1A (IntAct/BioGRID) [PMID 32707033, 35271311]; GRAMD1B (IntAct/BioGRID) [PMID 32707033, 35271311, 36736316]; GRAMD1C (BioGRID) [PMID 35271311]; GRB14 (IntAct) [PMID 24535599]; GRIN2A (BioGRID) [PMID 20869595]; GRIN2B (BioGRID) [PMID 20869595]; GSC2 (IntAct/BioGRID) [PMID 32296183]; GTF2A1 (HPRD) [PMID 11278496]; GTF2A1L (HPRD) [PMID 12107178]; GTF2F1 (BioGRID) [PMID 12591939]; GTF3C3 (BioGRID) [PMID 35271311]; GTF3C5 (BioGRID) [PMID 35271311]; GUCY1A1 (BioGRID) [PMID 24725084]; GYS1 (HPRD) [PMID 2117608].
CSNK2A1 interacts with H2AX (BioGRID) [PMID 22404984, 25252977, 28242625]; H3-3A (BIND/BioGRID) [PMID 15616580, 36089195]; H3-3B (BIND/BioGRID) [PMID 15616580, 36089195]; H3C1 (BioGRID) [PMID 36089195]; H3C10 (BioGRID) [PMID 36089195]; H3C11 (BioGRID) [PMID 36089195]; H3C12 (BioGRID) [PMID 36089195]; H3C2 (BioGRID) [PMID 36089195]; H3C3 (BioGRID) [PMID 36089195]; H3C4 (BioGRID) [PMID 36089195]; H3C6 (BioGRID) [PMID 36089195]; H3C7 (BioGRID) [PMID 36089195]; H3C8 (BioGRID) [PMID 36089195]; HAGHL (BioGRID) [PMID 36736316]; HAVCR1 (BIND) [PMID 15893730]; HCFC1 (BioGRID) [PMID 35271311]; HCLS1 (BioGRID/HPRD) [PMID 10806407, 11988074]; HDAC1 (IntAct/BioGRID/HPRD) [PMID 11327722, 11602581, 17827154, 22113938, 23752268, 32707033 and 2 more]; HDAC2 (IntAct/BioGRID/HPRD) [PMID 12082111, 12176973, 17827154, 20388487, 22113938, 22939629 and 3 more]; HDAC3 (BIND/BioGRID/HPRD) [PMID 15805470, 15893730, 21624135]; HDAC5 (BioGRID) [PMID 21081666]; HDGF (BioGRID) [PMID 35271311]; HDGFL2 (IntAct/BioGRID) [PMID 22113938, 32707033, 33961781, 36736316]; HDLBP (IntAct/BioGRID) [PMID 22113938, 36244648]; HECW2 (BioGRID) [PMID 24163370].
CSNK2A1 interacts with HES6 (BioGRID) [PMID 17868320]; HEXB (BioGRID) [PMID 35271311]; HEXIM1 (IntAct/BioGRID) [PMID 26186194, 28514442, 29845934, 33961781]; HEXIM2 (IntAct/BioGRID) [PMID 28514442, 33961781]; HEY1 (BioGRID) [PMID 27129302]; HGS (BioGRID) [PMID 24486797]; HIF1A (IntAct/HPRD) [PMID 17382325]; HIRIP3 (IntAct/BioGRID) [PMID 17391060, 22113938, 24981860, 25852190, 32707033, 33961781 and 1 more]; HLX (IntAct/BioGRID) [PMID 28514442, 33961781]; HMG20A (BioGRID) [PMID 35271311]; HMGA1 (IntAct/BioGRID/HPRD) [PMID 11034995, 22113938]; HMGA2 (BioGRID/HPRD) [PMID 11034995, 33961781]; HMGB1 (BioGRID) [PMID 35831314]; HMGCS1 (BioGRID) [PMID 19953087]; HMOX2 (HPRD) [PMID 14527438]; HNF4A (BIND) [PMID 14988562]; HNRNPA2B1 (IntAct/BioGRID/HPRD) [PMID 10381337, 22113938]; HNRNPC (IntAct/BioGRID/HPRD) [PMID 12564933, 22113938]; HNRNPDL (IntAct/BioGRID) [PMID 22113938]; HNRNPL (IntAct/BioGRID) [PMID 22113938]; HOXB7 (HPRD) [PMID 11290787]; HOXC4 (IntAct/BioGRID) [PMID 32296183]; HP1BP3 (BioGRID) [PMID 35271311]; HSF1 (HPRD) [PMID 12659875]; HSP90AA1 (IntAct/BioGRID/HPRD) [PMID 7794926, 16335536, 19740745, 22113938, 22824801, 30855574 and 2 more].
CSNK2A1 interacts with HSP90AB1 (IntAct/BioGRID) [PMID 22113938, 35271311, 36279628]; HSP90AB2P (BioGRID) [PMID 35271311]; HSP90B1 (IntAct/BioGRID/HPRD) [PMID 11557039, 30855574]; HSPA1A (DIP/BioGRID) [PMID 20543829, 35271311]; HSPA1B (DIP/BioGRID) [PMID 20543829, 35271311]; HSPA4 (BioGRID) [PMID 22824801]; HSPA5 (DIP/BioGRID) [PMID 20543829, 35271311]; HSPA7 (BioGRID) [PMID 35271311]; HSPA8 (BioGRID) [PMID 35271311]; HSPB1 (BioGRID) [PMID 30279146]; HSPB8 (HPRD) [PMID 11342557]; HSPD1 (BioGRID) [PMID 35271311]; HSPH1 (HPRD) [PMID 12558502]; HTATSF1 (IntAct/BioGRID) [PMID 22113938]; HTT (IntAct/BioGRID) [PMID 25959826]; HUS1 (BioGRID) [PMID 20545769]; ICAM1 (BioGRID) [PMID 23463506]; IFI16 (HPRD) [PMID 11115400]; IFI35 (BIND) [PMID 15380516]; IFRD1 (BioGRID) [PMID 7809103]; IGF2BP1 (DIP) [PMID 20543829]; IGF2R (BioGRID/HPRD) [PMID 12060753, 16977309]; IGFBP3 (HPRD) [PMID 10650937]; IGSF8 (BioGRID) [PMID 23463506]; IL16 (BioGRID/HPRD) [PMID 12450396].
CSNK2A1 interacts with IL3 (BIND) [PMID 15893730]; IL4 (BIND) [PMID 15893730]; IL5 (BIND) [PMID 15893730]; IL9 (BIND) [PMID 15893730]; ILF3 (BioGRID) [PMID 30855574]; IMMP1L (IntAct/BioGRID) [PMID 31617661]; IMMP2L (IntAct/BioGRID) [PMID 31617661]; INF2 (IntAct/BioGRID) [PMID 22113938]; INTS12 (BioGRID) [PMID 35271311]; IPMK (BioGRID) [PMID 36736316]; IRF1 (BIND) [PMID 15893730]; IRF2 (BioGRID/HPRD) [PMID 9213219]; IRF9 (HPRD) [PMID 16169070]; IRS1 (HPRD) [PMID 8349691]; IRS4 (BioGRID) [PMID 35271311]; ISG15 (BioGRID) [PMID 16009940]; ITCH (BioGRID) [PMID 17437719]; ITFG1 (BioGRID) [PMID 25437307]; IWS1 (IntAct/BioGRID) [PMID 22113938]; JADE2 (IntAct/BioGRID) [PMID 32296183]; JMJD6 (IntAct/BioGRID) [PMID 32707033]; JPH4 (IntAct/BioGRID) [PMID 28514442, 33961781]; JUN (BIND/IntAct/BioGRID/HPRD) [PMID 9685505, 12628923, 15546613, 25609649]; KANK2 (IntAct/BioGRID) [PMID 17476305]; KAT2B (BioGRID) [PMID 35271311].
CSNK2A1 interacts with KAT6A (BioGRID) [PMID 33961781, 36180891]; KAT7 (BioGRID) [PMID 35271311]; KDF1 (BioGRID) [PMID 32239614]; KDM1A (IntAct/BioGRID) [PMID 24486797, 25999347, 32707033]; KDM5C (IntAct/BioGRID) [PMID 26496610]; KEAP1 (IntAct/BioGRID) [PMID 32296183]; KIF1B (BioGRID) [PMID 35271311]; KIF1C (HPRD) [PMID 10559254]; KIF23 (BioGRID) [PMID 31586073]; KIF24 (IntAct/BioGRID) [PMID 32296183]; KIF5C (IntAct/BioGRID) [PMID 19011756]; KLF1 (BioGRID/HPRD) [PMID 9722526]; KLHL6 (BioGRID) [PMID 36736316]; KLK6 (IntAct) [PMID 32814053]; KMT2A (IntAct/BioGRID) [PMID 27705803, 33961781]; KMT2B (IntAct/BioGRID) [PMID 27705803]; KPNA1 (BioGRID) [PMID 35271311]; KPNA4 (IntAct/BioGRID) [PMID 22113938]; KPNB1 (BioGRID) [PMID 35271311]; KRI1 (IntAct) [PMID 22113938]; L1CAM (HPRD) [PMID 8592152]; L1TD1 (IntAct) [PMID 25702638]; LARP1 (IntAct/BioGRID) [PMID 22113938]; LARP7 (IntAct/BioGRID) [PMID 22113938, 29845934]; LEO1 (IntAct/BioGRID) [PMID 22113938, 22939629].
CSNK2A1 interacts with LGALS3 (HPRD) [PMID 10961987]; LHX3 (IntAct/BioGRID) [PMID 32296183]; LHX8 (IntAct/BioGRID) [PMID 32296183]; LHX9 (IntAct/BioGRID) [PMID 32296183]; LIG1 (HPRD) [PMID 10523317]; LIN28A (IntAct) [PMID 34816099]; LLGL2 (IntAct/BioGRID) [PMID 28514442, 33961781]; LMNA (BioGRID) [PMID 25948554]; LPIN3 (IntAct/BioGRID) [PMID 28514442, 33961781]; LRRC59 (IntAct/BioGRID) [PMID 22113938]; LSM14A (IntAct/BioGRID) [PMID 22113938]; LTV1 (IntAct/BioGRID) [PMID 22113938, 35271311]; LUC7L (IntAct/BioGRID) [PMID 26186194, 28514442, 33961781]; LUC7L2 (IntAct/BioGRID) [PMID 26186194, 28514442, 33961781]; LUZP4 (BioGRID) [PMID 25662211]; LYN (IntAct/BioGRID) [PMID 31980649]; LYST (BioGRID) [PMID 36736316]; MACF1 (BioGRID) [PMID 35271311]; MAF1 (IntAct/DIP/BioGRID) [PMID 21383183, 35271311]; MAFB (BioGRID) [PMID 31822558]; MAGEA11 (IntAct/BioGRID) [PMID 25416956]; MAGEB2 (BioGRID) [PMID 35271311]; MAK16 (IntAct/BioGRID) [PMID 22113938]; MAP1LC3A (IntAct) [PMID 20562859]; MAP3K1 (BIND) [PMID 15893730].
CSNK2A1 interacts with MAP3K13 (IntAct/BioGRID) [PMID 32707033]; MAP9 (BioGRID) [PMID 35271311]; MAPK1 (BioGRID) [PMID 19941816]; MAPK14 (BioGRID) [PMID 10747897]; MAPT (IntAct/BioGRID) [PMID 15882073, 35063084]; MARCKS (BioGRID) [PMID 30942445]; MAST1 (IntAct/BioGRID) [PMID 32707033]; MAST3 (IntAct/BioGRID) [PMID 25852190]; MAX (BioGRID/HPRD) [PMID 1935896, 11535131, 35271311]; MAZ (BioGRID/HPRD) [PMID 10448092]; MBD3 (BioGRID) [PMID 35271311, 36736316]; MCM2 (IntAct/BioGRID) [PMID 22113938]; MCM3 (IntAct/BioGRID) [PMID 22113938]; MCRS1 (IntAct) [PMID 17353931]; MDC1 (IntAct/BioGRID) [PMID 18583988, 30898438]; MDFIC (BioGRID) [PMID 22939629]; MDM2 (BioGRID) [PMID 10561590, 11284721, 16335531]; MEAF6 (BioGRID) [PMID 35271311]; MECOM (BioGRID) [PMID 23858473, 30462309]; MEF2C (HPRD) [PMID 8663403]; MEN1 (BioGRID) [PMID 23508102]; MEOX1 (IntAct/BioGRID) [PMID 32296183]; MEOX2 (BioGRID) [PMID 32296183]; MEPCE (BioGRID) [PMID 29845934]; METTL14 (BioGRID) [PMID 36597993].
CSNK2A1 interacts with MFAP1 (IntAct/BioGRID) [PMID 22113938]; MGA (BioGRID) [PMID 35271311]; MGMT (BioGRID/HPRD) [PMID 10667577]; MIF (BioGRID) [PMID 35271311]; MINK1 (BioGRID) [PMID 32640226]; MLLT1 (BioGRID) [PMID 20431927]; MLX (IntAct/BioGRID) [PMID 28514442, 33961781]; MME (BioGRID) [PMID 8943850, 20957047]; MMP1 (BioGRID) [PMID 36736316]; MOV10 (DIP) [PMID 20543829]; MPHOSPH10 (IntAct/BioGRID) [PMID 22113938]; MRPL38 (IntAct/BioGRID) [PMID 22113938]; MRPL4 (IntAct/BioGRID) [PMID 22113938]; MRPS31 (BioGRID) [PMID 35831314]; MS4A1 (HPRD) [PMID 7678037]; MSH6 (IntAct/BioGRID) [PMID 22113938]; MSX2 (BIND) [PMID 15893730]; MTA1 (BioGRID) [PMID 35271311]; MTA2 (BioGRID) [PMID 35271311, 36736316]; MTDH (IntAct/BioGRID) [PMID 22113938]; MTMR1 (BioGRID) [PMID 35271311]; MTPN (BioGRID) [PMID 36736316]; MTREX (BioGRID) [PMID 35271311]; MUS81 (BioGRID) [PMID 29850896]; MVP (BioGRID) [PMID 35831314].